Relations of Homo sapiens PCDHGA12 in curated interaction databases, through Pathway Commons

PCDHGA12 interacts with APP (BioGRID) [PMID 21832049]; PCDHA9 (BioGRID) [PMID 33961781]; PCDHGA4 (BioGRID) [PMID 33961781]; PCDHGA7 (BioGRID) [PMID 33961781]; PCDHGA9 (BioGRID) [PMID 33961781]; PCDHGB1 (IntAct/BioGRID) [PMID 28514442, 33961781]; PCDHGB2 (BioGRID) [PMID 33961781]; RYBP (IntAct) [PMID 34316702]; RYK (BioGRID) [PMID 33961781].